Idocyklin
Homo sapiens, DSigDB

Evidence: text mining of abstracts

Genes named with it (85):
- ABCA1 (ATP binding cassette subfamily A member 1): PMID 22729936, 21438179, 21352828, 21352828, 23066265, 22771903
- ACE (angiotensin I converting enzyme): PMID 21596379, 24258303, 20722561, 24496072, 22595478, 22422021
- ACKR5 (atypical chemokine receptor 5): PMID 21982523, 19673967, 20932155, 23018345, 24023941, 21660152
- ACP2 (acid phosphatase 2, lysosomal): PMID 24244485, 22729936, 21871520, 24614587, 24659721
- AGT (angiotensinogen): PMID 20606107, 21276043, 21871425, 21871425, 23524300
- ALB (albumin): PMID 24082169, 23970123, 20205825, 24419406, 22926272, 21831262
- ATP8A2 (ATPase phospholipid transporting 8A2): PMID 24801877, 24086675, 22634308, 22389449, 23873797
- AURKB (aurora kinase B): PMID 21856305, 23042818, 24007469, 20590610, 20889203, 23766479
- AWAT2 (acyl-CoA wax alcohol acyltransferase 2): PMID 22926272, 21856305, 23376127, 22965799, 22894883, 20889203
- BBS9 (Bardet-Biedl syndrome 9): PMID 23798780, 22970565, 23081968, 23611844, 23340484, 23820952
- BCL2 (BCL2 apoptosis regulator): PMID 22481869, 21138522, 20080260, 20942963, 20655905
- BDNF-AS (BDNF antisense RNA): PMID 20187849, 23407961, 20040243, 23835040, 22367974
- BMP2 (bone morphogenetic protein 2): PMID 24164605, 24164605, 20309869, 24554273, 24554273, 21959447
- CASP3 (caspase 3): PMID 21335597, 20298757, 23640455, 23077293, 20819205, 19746431
- CD4 (CD4 molecule): PMID 23760549, 24735996, 20505195, 24248316, 21812857, 21929779
- CD40LG (CD40 ligand): PMID 22142890, 23576011, 22187234, 21881969, 23391799
- CD8A (CD8 subunit alpha): PMID 24735996, 20505195, 21812857, 21501686, 22844114, 23738926
- CDH2 (cadherin 2): PMID 24236116, 23376074, 23376074, 20237062, 24167544, 23364919
- CDT1 (chromatin licensing and DNA replication factor 1): PMID 24809386, 24284282, 24505408, 24505408, 21454403, 21321137
- CEACAM1 (CEA cell adhesion molecule 1): PMID 24377939, 24554273, 21422479, 21367413, 22799755
- CSF2 (colony stimulating factor 2): PMID 22794518, 20697164, 21856305, 21439396, 21614016, 24365431
- CXCL12 (C-X-C motif chemokine ligand 12): PMID 24693205, 22779446, 22389001, 24598933, 20613717
- CYREN (cell cycle regulator of NHEJ): PMID 24250865, 22366666, 22536021, 21239174, 23621497, 24072838
- DDR2 (discoidin domain receptor tyrosine kinase 2): PMID 23362225, 24944907, 24167544, 24167544, 22451920, 21855682
- EGF (epidermal growth factor): PMID 24493201, 21036164, 21903885, 21454403, 23997940, 23782690
- EGFR (epidermal growth factor receptor): PMID 20142600, 23801914, 20133782, 22545319, 24508732, 20421816
- EPHB2 (EPH receptor B2): PMID 20368000, 22142890, 21660463, 21438179, 21439396, 23750284
- ESR1 (estrogen receptor 1): PMID 21688337, 20605949, 22700872, 20018866, 21959447, 22541278
- F9 (coagulation factor IX): PMID 24142271, 22336948, 20199697, 24147538, 24147538
- FGF13 (fibroblast growth factor 13): PMID 23570903, 21327326, 23217002, 20953876, 21367413, 21750150
- FN1 (fibronectin 1): PMID 21196941, 21804090, 23219938, 24845565, 21903885, 23061721
- HBB (hemoglobin subunit beta): PMID 23678391, 24936769, 24284732, 22621750, 22842981, 23474741
- HPD (4-hydroxyphenylpyruvate dioxygenase): PMID 22864832, 22690876, 22782834, 20558340, 22605343, 23269553
- IGFBP1 (insulin like growth factor binding protein 1): PMID 22319007, 22319007, 20056823, 21646045, 22017392, 23061721
- IL10 (interleukin 10): PMID 21439237, 21848430, 21743031, 21518986, 21962932, 20932155
- IL1B (interleukin 1 beta): PMID 20040243, 20142002, 20142002, 19411613, 20151804, 20126997
- IL27 (interleukin 27): PMID 21656035, 20932155, 22419229, 23738926, 22572815, 19969421
- IL5 (interleukin 5): PMID 22765846, 22523288, 22523288, 22361731, 20451040
- IL6 (interleukin 6): PMID 22563169, 21073054, 23583398, 20080260, 21848430, 21182500
- INS (insulin): PMID 21982523, 23544159, 20722561, 21505275, 22634308, 24493201
- IRF6 (interferon regulatory factor 6): PMID 23505428, 21182193, 19746431, 20169199, 23835040, 19837953
- JPT1 (Jupiter microtubule associated homolog 1): PMID 23940956, 24508387, 21969595, 22992387, 21571316, 23998804
- KDR (kinase insert domain receptor): PMID 24462858, 24462858, 22451920, 24429550, 22039247, 22808199
- KLF4 (KLF transcription factor 4): PMID 23376074, 22578162, 22241174, 21658168, 24150221, 24116102
- KSR1 (kinase suppressor of ras 1): PMID 24673084, 22712292, 22247374, 23883848, 21627659, 21812718
- LDHA (lactate dehydrogenase A): PMID 21787424, 20199636, 21350981, 19901348, 22257454, 22453057
- MAPK3 (mitogen-activated protein kinase 3): PMID 20298757, 21660463, 22550139, 19682410, 24598933, 23800068
- MMP13 (matrix metallopeptidase 13): PMID 19826139, 22119570, 23186943, 23855565, 21855682, 20407279
- MMP2 (matrix metallopeptidase 2): PMID 23822644, 19880538, 22913757, 24063001, 19969080, 24104944
- MMP3 (matrix metallopeptidase 3): PMID 22119570, 19813262, 23830364, 24929536, 21876619, 21535409
- MMP7 (matrix metallopeptidase 7): PMID 20382857, 23100416, 19906188, 24378958, 23782690, 20145415
- MMP8 (matrix metallopeptidase 8): PMID 21161130, 24346815, 20708790, 24348620, 24348620, 20370419
- MMP9 (matrix metallopeptidase 9): PMID 20138866, 21094476, 20368000, 23800500, 24199964, 20298757
- MPO (myeloperoxidase): PMID 21350981, 20890187, 20451040, 19682410, 23568586, 23025537
- MYC (MYC proto-oncogene, bHLH transcription factor): PMID 22469981, 21658168, 21969595, 23364919, 23364919, 20018866
- NFKB2 (nuclear factor kappa B subunit 2): PMID 21076466, 22229204, 19746431, 23155247, 24002703, 24002703
- NONO (non-POU domain containing octamer binding): PMID 21135157, 23997373, 24806676, 24806676, 23703389, 23703389
- NSG1 (neuronal vesicle trafficking associated 1): PMID 21696760, 21660463, 23029150, 22367974, 21311680
- OPTN (optineurin): PMID 20383345, 23528202, 21848430, 21182500, 21182500, 21962932
- PAX3 (paired box 3): PMID 22850687, 24067984, 21851623, 21311680, 22844460
- PCNA (proliferating cell nuclear antigen): PMID 22210317, 24204042, 24324638, 24324638, 20881035
- PHETA1 (PH domain containing endocytic trafficking adaptor 1): PMID 24991739, 21563660, 23923680, 24638527, 24068284
- PITX1 (paired like homeodomain 1): PMID 20428665, 20043343, 22090310, 20945058, 22917039, 24506729
- PLAU (plasminogen activator, urokinase): PMID 24140746, 23269553, 23717608, 23717608, 21931769, 24280420
- PPARG (peroxisome proliferator activated receptor gamma): PMID 22811490, 24429550, 22039247, 23249709, 22808199, 21697282
- PRDX2 (peroxiredoxin 2): PMID 24059336, 24265435, 24152719, 20454519, 20873487
- RHO (rhodopsin): PMID 24604308, 24744608, 24462722, 23209739, 23150382, 20354505
- RNASEH2A (ribonuclease H2 subunit A): PMID 24343902, 22092038, 24002703, 24002703, 24002703
- ROCK1 (Rho associated coiled-coil containing protein kinase 1): PMID 20457144, 22397493, 20359544, 23412089, 20189193, 24489272
- ROS1 (ROS proto-oncogene 1, receptor tyrosine kinase): PMID 20655384, 24355201, 23721969, 23568586, 23800068
- RUNX2 (RUNX family transcription factor 2): PMID 21268087, 22147940, 22389001, 21881969, 20863401, 22151997
- SCGB1A1 (secretoglobin family 1A member 1): PMID 20395635, 23234329, 19411613, 22726462, 22726462, 23391392
- SERPINF2 (serpin family F member 2): PMID 24991739, 20202346, 22935381, 21957744, 20873487, 23560789
- SLC25A20 (solute carrier family 25 member 20): PMID 22706759, 22815537, 21368377, 21377143, 23844739, 23241281
- SLC9A6 (solute carrier family 9 member A6): PMID 22693778, 24060181, 23804610, 23119178, 24286853, 21824673
- SMAD2 (SMAD family member 2): PMID 20457144, 22241174, 22550139, 24489272, 21502778, 23944988
- SOX2 (SRY-box transcription factor 2): PMID 22578162, 21658168, 23269553, 21851623, 24150221, 24116102
- TAOK1 (TAO kinase 1): PMID 24443222, 23801886, 23336180, 21439396, 22771903
- TNF (tumor necrosis factor): PMID 20623241, 21037531, 24435758, 20530632, 20101620, 23163040
- TP53 (tumor protein p53): PMID 21519798, 21519798, 20800021, 22440406, 20731388, 23029150
- TRAPPC9 (trafficking protein particle complex subunit 9): PMID 20376311, 20354505, 22089494, 19795218, 20499015, 21418186
- TSC1 (TSC complex subunit 1): PMID 21179692, 22481869, 24746511, 22025691, 22147940, 24039782
- TTR (transthyretin): PMID 22551192, 24230477, 22819819, 20673327, 23734692
- TYRP1 (tyrosinase related protein 1): PMID 24122301, 20544850, 20544850, 23241281, 22572815
- VEGFA (vascular endothelial growth factor A): PMID 21696760, 22811490, 23217002, 23583398, 24944907, 21442180
